Organism: Homo sapiens
Source: Enrichr library Jensen COMPARTMENTS
Set type: proteins located in a subcellular compartment
Resource: http://compartments.jensenlab.org/

Genes (18):
- BOP1 (BOP1 ribosomal biogenesis factor)
- BRCA1 (BRCA1 DNA repair associated)
- CEBPZ (CCAAT enhancer binding protein zeta)
- DHX9 (DExH-box helicase 9)
- EXOC8 (exocyst complex component 8)
- GOLPH3 (golgi phosphoprotein 3)
- GPSM2 (G protein signaling modulator 2)
- GTPBP4 (GTP binding protein 4)
- MDN1 (midasin AAA ATPase 1)
- MRTO4 (MRT4 homolog, ribosome maturation factor)
- NLE1 (notchless homolog 1)
- NOP14 (NOP14 nucleolar protein)
- NSA2 (NSA2 ribosome biogenesis factor)
- NXF1 (nuclear RNA export factor 1)
- RHCE (Rh blood group CcEe antigens)
- RSL24D1 (ribosomal L24 domain containing 1)
- SYMPK (symplekin scaffold protein)
- WDR12 (WD repeat domain 12)

Gene list: Noc4p-Nop14p complex
